GO term: neural plate anterior/posterior regionalization
Species: Bos taurus
Database: Gene Ontology annotations
Description: The process that regulates the coordinated growth and differentiation that establishes the non-random anterior-posterior spatial arrangement of the neural plate.
Identifier: GO:0021999
Parent terms: is a anterior/posterior pattern specification; is a neural plate regionalization
Child terms with annotated genes: midbrain-hindbrain boundary initiation (1)
Aspect: biological process
Evidence codes: IEA electronic annotation

Genes annotated directly (1):
- CELSR2 (cadherin EGF LAG seven-pass G-type receptor 2): involved in, IEA

Further genes annotated to more specific terms (1):
- SSBP3 (single stranded DNA binding protein 3)
